Organism: Candidozyma auris
Source: Gene Ontology annotations
Aspect: molecular function
Evidence codes: IEA electronic annotation

Genes annotated directly: enables, IEA (11):
CJI97_004699, CJI97_003375, B9J08_002759, CJI97_002072, B9J08_003122, B9J08_004753, CJI97_001518, CJI97_002073, CJI97_001458, B9J08_003300, CJI97_002692

GO term: NADH dehydrogenase (ubiquinone) activity
Catalysis of the reaction: NADH + ubiquinone + 5 H+(in) = NAD+ + ubiquinol + 4 H+(out).
Identifier: GO:0008137
Synonyms: ubiquinone reductase activity
Parent terms: is a NADH dehydrogenase activity; is a electron transfer activity; is a proton transmembrane transporter activity; is a oxidoreduction-driven active transmembrane transporter activity; is a oxidoreductase activity, acting on NAD(P)H, quinone or similar compound as acceptor; is a active monoatomic ion transmembrane transporter activity
